microRNA set: NSUN4
Species: Homo sapiens
Database: miEAA, NPInter mature

microRNAs (14):
hsa-miR-4297, hsa-miR-1825, hsa-miR-548q, hsa-miR-145-3p, hsa-miR-138-1-3p, hsa-miR-3170, hsa-miR-509-3p, hsa-miR-1911-3p, hsa-miR-193b-3p, hsa-miR-1285-3p, hsa-miR-942-5p, hsa-miR-509-3-5p, hsa-miR-767-3p, hsa-miR-224-5p
